Organism: Homo sapiens
Source: Probes & Drugs

Targets (5):
- HPGD (15-hydroxyprostaglandin dehydrogenase): biochemical pActivity 4.45
- MAPK1 (mitogen-activated protein kinase 1): biochemical pActivity 4.6
- PKM (pyruvate kinase M1/2): biochemical pActivity 5.15
- ALDH1A1 (aldehyde dehydrogenase 1 family member A1): biochemical pActivity 4.4
- AMPC: biochemical pActivity 6.5

Compound: PD232249
